postsynaptic neurotransmitter receptor activity
Mus musculus, Gene Ontology annotations

Neurotransmitter receptor activity occurring in the postsynaptic membrane during synaptic transmission.

Identifier: GO:0098960
Synonyms: neurotransmitter receptor activity involved in chemical synaptic transmission
Parent terms: is a neurotransmitter receptor activity
Child terms with annotated genes: dopamine neurotransmitter receptor activity (5); acetylcholine receptor activity (18); acetylcholine-gated monoatomic cation-selective channel activity (16)
Aspect: molecular function
Evidence codes: IEA electronic annotation

Genes annotated directly (1):
- Chrne (cholinergic receptor, nicotinic, epsilon polypeptide): enables, IEA

Further genes annotated to more specific terms (26):
- Anxa9 (annexin A9)
- Chrm1 (cholinergic receptor, muscarinic 1, CNS)
- Chrm2 (cholinergic receptor, muscarinic 2, cardiac)
- Chrm3 (cholinergic receptor, muscarinic 3, cardiac)
- Chrm4 (cholinergic receptor, muscarinic 4)
- Chrm5 (cholinergic receptor, muscarinic 5)
- Chrna1 (cholinergic receptor nicotinic alpha 1 subunit)
- Chrna10 (cholinergic receptor, nicotinic, alpha polypeptide 10)
- Chrna2 (cholinergic receptor nicotinic alpha 2 subunit)
- Chrna3 (cholinergic receptor, nicotinic, alpha polypeptide 3)
- Chrna4 (cholinergic receptor, nicotinic, alpha polypeptide 4)
- Chrna5 (cholinergic receptor, nicotinic, alpha polypeptide 5)
- Chrna6 (cholinergic receptor, nicotinic, alpha polypeptide 6)
- Chrna7 (cholinergic receptor, nicotinic, alpha polypeptide 7)
- Chrna9 (cholinergic receptor, nicotinic, alpha polypeptide 9)
- Chrnb1 (cholinergic receptor nicotinic beta 1 subunit)
- Chrnb2 (cholinergic receptor nicotinic beta 2 subunit)
- Chrnb3 (cholinergic receptor, nicotinic, beta polypeptide 3)
- Chrnb4 (cholinergic receptor, nicotinic, beta polypeptide 4)
- Chrnd (cholinergic receptor, nicotinic, delta polypeptide)
- Chrng (cholinergic receptor, nicotinic, gamma polypeptide)
- Drd1 (dopamine receptor D1)
- Drd2 (dopamine receptor D2)
- Drd3 (dopamine receptor D3)
- Drd4 (dopamine receptor D4)
- Drd5 (dopamine receptor D5)
